MAP6 (Homo sapiens): relations recorded in curated interaction databases

MAP6 interacts with CDK2AP2 (BioGRID) [PMID 33283408]; GRSF1 (BioGRID) [PMID 32645484]; MAPT (IntAct) [PMID 35063084]; NR2F1 (BIND/HPRD) [PMID 15604093]; PEG10 (BioGRID) [PMID 34467244]; RARB (BIND/BioGRID/HPRD) [PMID 15604093]; RARG (BIND/BioGRID/HPRD) [PMID 15604093]; RORB (BIND/BioGRID/HPRD) [PMID 15604093]; SLX4IP (BioGRID) [PMID 31495888]; TMEM79 (BioGRID) [PMID 32924931]; TRAF1 (HPRD) [PMID 11279055]; TRIL (BIND) [PMID 15604093]; TUBB (HPRD) [PMID 8700896].